# ITP metabolic process

Organism: Homo sapiens
Source: Gene Ontology annotations
Aspect: biological process
Evidence codes: IDA direct assay; IEA electronic annotation

The chemical reactions and pathways involving ITP, inosine triphosphate.

Genes annotated directly (1):
- AK3 (adenylate kinase 3): involved in, IDA PMID:11485571; IEA

Further genes annotated to more specific terms (2):
NME1 NME2

Identifier: GO:0046041
Synonyms: ITP metabolism
Parent terms: is a nucleoside triphosphate metabolic process; is a purine ribonucleotide metabolic process; is a purine ribonucleoside triphosphate metabolic process
Child terms with annotated genes: ITP biosynthetic process (2)
